Organism: Homo sapiens
Source: ChEA3, GTEx co-expression library
Content: the 300 genes whose expression follows the factor's most closely across GTEx samples

Co-expressed genes (300):
FDX2, NGRN, PPP1R3F, LRP3, ZNF428, MAP3K10, CCDC106, HSD11B1L, NABP2, SNPH, BMERB1, PELI3, CASKIN1, DPF1, RNF208, METTL26, CA11, JPH3, TMEM240, LAGE3, NKIRAS1, ZSWIM9, KCNK4, TMEM160, PFN2,
TMEM121, CHST10, ABHD8, LRRC4B, DLGAP3, MYPOP, PDZD4, BTBD2, TTC7B, SERGEF, DLG4, PDXP, SERP2, NUDCD3, SNRNP25, BRSK1, CDIP1, CCDC85B, NEURL1, SMIM45, DEAF1, PIN1, CGREF1, TUSC2, CEND1,
ERI3, MAPRE3, LINC01963, IQSEC2, HSPBP1, CACNG7, C1QTNF4, POLR3H, ADGRB2, STOML1, GDAP1L1, UROS, WSB2, NCS1, C1orf216, LMTK3, FXYD7, MORN4, PACSIN1, TTC9B, CELF5, STMN3, REEP2, PLPPR3, NAT14,
RASL10A, CDK5, SEPTIN3, SNX32, JPH4, SOBP, SMIM8, COPS9, CPLX1, ZNF853, TSPAN7, TAGLN3, PIANP, RIMS4, AMIGO1, ZFP1, HHIPL1, PSD, ADGRB1, NRSN2, NYAP1, ARNT2, BRINP1, DDN, ELFN2,
TTBK1, RUNDC3A, NDUFAF8, ARL3, MAPT, GRIN1, FAM171A2, ASPNAT, B4GALNT4, TFPT, FBLL1, PRRT1, THRA, PALM, CHST1, ZNF358, MEGF8, GNG3, UBE2V2, MAP1A, ATP1A2, APBA1, CD99L2, ADCY2, LIN7B,
VPS37D, ACTR3B, STUB1, NANOS3, CPNE6, DBNDD1, SEPTIN5, SNN, ANKRD46, FAM219A, SLC25A23, LINC01574, FAIM2, AGAP3, NDRG2, CTXN1, RNF157, KCNN1, COA5, YJEFN3, LGI1, VSTM2B, KIF1B, APC2, NUDT3,
MOCS2, ABHD14A, EID2, IL17D, MT3, DLL3, KCNF1, NF2, TMEM59L, CACNG3, RAB3A, DCLK2, FBXO41, MAPK8IP2, CSPG5, KIF3C, GPRASP3, KLHL22, CLIP3, FBXL16, SYT3, PPP5D1P, CTNND2, FAM168A, MGAT5B,
FOXG1, ATP6V0E2, HDDC2, PRRT3, LYRM9, UCN, KIF1A, RIPPLY2, GNAO1, RAB40B, FSD1, KCNH3, ZNF576, SMIM13, NDUFB8, CELF4, KCNQ2, TMEM161B-DT, CHRNB2, SLC45A1, ACYP2, TSPYL1, PANTR1, RBFOX1, GRIA3,
FOXRED2, DUSP8, RGS7, ITPKA, PRKAR1B, LANCL2, ATCAY, MRFAP1L1, UBE2M, ASPHD1, FKBP1B, PNMA6A, CDH4, ASTN1, C2orf80, FMN2, NDP, TRIM23, MON1A, AP4S1, B4GALNT1, CNRIP1, BRD3OS, LRRC3B, SYN1,
CDK5R2, MLF2, TCEAL2, FAM120A2P, DGKZ, MBLAC1, HPCAL4, SHISA7, FAM50B, CAMTA1, LINC01122, GLRB, SELENOW, CBX6, MTSS2, TERF2, STK32C, CTNNA2, TMEM132A, CADM2, PLPPR5, ALDH5A1, MMP17, NIM1K, ASIC1,
SEMA6B, MIR9-2HG, DYNLL2, FBXL15, PGBD5, SNAPC5, ASIC2, SCAF1, SNTG1, POMGNT2, FAM171B, DYNLRB1, UBE2QL1, LHX2, HABP4, HCN2, KCNIP4, B3GALT1, RAB6B, SNCB, PPP2R2B, MOAP1, AASDHPPT, SULT4A1, SLC6A1,
ZIM2-AS1, SV2A, LINGO1, FGF13, SCAMP5, NCAN, SHANK1, KCNIP1, CAMK2N1, RNF11, GABRA2, THAP10, B4GAT1, CPT1C, SPG11, NRG3, EID2B, SPRYD3, CCDC92, CEP15, KHDC1, NRSN1, POLR2F, AGAP2, BRINP2

Transcription factor: ZNF771 (zinc finger protein 771)
